Blood expression cluster 43: Non-specific - Transcription & Translation
Homo sapiens, Human Protein Atlas

Genes (433):
RPL5 PARG RAD54B HYKK KYAT1 REG4 GRAP SLC12A5 NDUFAF6 GPRASP2 ZNF563 CLYBL GSTM3 BIN1 PLLP ADPRM ST6GAL1 PLSCR3 DARS1 PLA2G1B EPHA1 RPS27A GJB6 ARRDC2 CENPH
MAN2A1 NLE1 CLTRN SMARCA1 ST13 RAB25 CCL28 PRPSAP2 TRAF3IP2 TMEM25 ZNF681 EIF4A2 NAF1 INTS6L SFI1 RPL21 ZNF256 H2BC7 SFRP5 RBM43 GPRASP1 SAMD10 NRCAM DNAJA2 FGFR1
RPS6 SLC39A14 R3HDM2 KDF1 PHRF1 GPRASP3 RPRD2 CHCHD6 KLHL27 BIRC7 DSC1 RPL22 RHBDL1 MRPL1 ARHGEF35 RPL11 ID3 MORN4 RPS20 RPL38 TNK1 MATR3 GARRE1 BCL2 EDAR
RPL36A TNFRSF10A MMP28 RPS27 APBA3 RPL17 APBA2 CHAC2 H2BC10 ZNHIT3 PRPF40B PFN2 IL23A ZNF239 MCMDC2 DRC11 ZNF483 IGSF8 RPL10A KHDC4 GLS2 RAB39B RPL13 STK33 H4C6
CRTC3 UBQLN4 PDE4DIP HDHD3 SNX25 RPL23A HEMGN RPS10 ANXA2R AL161785.2 BEX3 NPM1 FCMR NAP1L3 EPB41L5 FARSB ZNF430 FOXP1 C1QTNF6 THOC3 ZNF821 GFOD2 ADORA2A ACAP1 RPSA2
WDR89 RAPGEF6 RCN3 DALRD3 MYC PLEK2 ZFP37 HOOK1 MAML2 DCUN1D4 GBP3 MYCBP2 INSL3 GPC3 LSR THAP2 SF3A1 IL24 PTBP2 EFNA1 RPL35A SELENOM NELL2 RAI2 CA6
SIT1 TCF7 ZBTB38 CCR7 SIN3A CHMP7 ZNF441 PDE3B FKBP4 KIZ RPL39L SFXN2 PLAG1 KAT2A AGMAT GNB5 HSD11B1 NDUFAF4 IFT38 CCDC141 PHGDH CWF19L1 CEMIP2 TGIF1 RPL13A
TSPAN6 RPL39 GYPC ADIRF DMRTC1B ZNF771 PRR19 BRD3OS ZNF77 MIF MKRN3 LYPD3 RPS15A ELK3 HOOK2 SH3YL1 RPL24 PECR GNPNAT1 MTA3 PSIP1 RPL41 SLC9B1 NSA2 HDDC2
TIFA KRT2 THAP5 TMEM177 ITGB3BP ZNF830 SSTR3 RPL9 ZNF607 NR3C2 SHISA2 H2AC15 UBXN1 ZNF419 ZNF134 FHIT GPR55 MT3 HSF5 SLC25A17 RPS12 TIMD4 PARD6B ATF2 CDC50B
LDLRAP1 NDC80 TXLNG TCEAL2 SMAD4 EDRF1 NUP35 HDGFL2 ARHGEF5 ABRAXAS1 CCDC198 SNURF NBPF15 ABLIM1 TTC27 PCSK1N TRIM52 FDFT1 ZNF675 LBH H2BC6 ZFP62 LCLAT1 PRRT3 IGHV1OR15-1
METAP1D DUSP19 ATG14 ZNF213 RBM11 ZNF726 KICS2 TXNRD3 TUBE1 HABP4 TOMM7 H3C12 CSGALNACT1 OXT H3C11 RBM38 ZNF212 ENSG00000281179 LYRM9 HAVCR1 EBPL CCDC59 CFAP97D2 AFAP1L2 RPS18
PLEKHB1 HSP90AB1 PLD6 CD27 USP44 MXI1 LTO1 SWT1 NOG HSF2 PIM2 H2AC11 ZNF26 FASTKD3 ZBTB40 APPBP2 DNTT RPL32 CLEC2D HLA-G ISG20 CRIP2 GPHRB POLL VSIG1
SPTBN1 ECRG4 PRAF2 KLHL32 TRUB2 CTH TRAJ61 NAP1L2 RPL36 ZNF662 EPHX2 ALDOC CD248 ZBTB26 ATP6V1E2 TIGD7 BEX2 C19orf73 WDR76 RPS26 RPS29 LMO7 BCL9 ZNF461 TRAJ12
TYSND1 ZNF780B PLXDC1 NOA1 RPL14 NRF1 NT5DC1 GPATCH4 FBXO48 LMBR1 CCDC57 SH2D3A KRT73 KRTCAP3 GEMIN5 RPL3 ZNF132 HSD17B14 H2BC3 MED1 ADAT2 RPS16 EEF1D CD8B ADAM23
ZNF414 PARD6A RPS4Y1 TRABD2A ATL2 FBXO44 RPL30 PRKN RASA2 ZNF286A MXRA8 CEP44 CBR3 CYB5D1 ACTR3B MTERF4 USP53 C10orf95 ZNF420 TRIM2 H3C3 RPS14 NMU PEX3 PDE7A
TMEM121 ENO2 STYX ZNF737 FOXO1 ENSG00000285625 RPGRIP1L ARHGAP45 SUCLG2 CEP95 ZNF222 CLIP3 ASNS LRRN3 RPL27A MAN1C1 DCAF17 ZNF850 ANXA6 BAG2 TRBC2 RPL31 TCEA3 CPEB1 USP21
OCM SLC9A3 KIAA1328 MSMO1 ZSCAN26 FCSK ZNF529 MTUS1 PDE4B DHDH RPL34 RMI2 OXNAD1 TRMT11 RPS4X ZNF540 TRBJ2-3 SNPH RGMB C3orf18 GGT7 FBXO15 RNF212 SH3GL1 RPS25
ATIC ZNF268 CRB3 RRP1B CARNS1 ABHD14B PPIL1 TRBV6-8
